Organism: Homo sapiens
Source: miEAA, NPInter precursor

microRNAs (2):
- hsa-mir-222
- hsa-mir-1260b

microRNA set: LGALS3BP
